CADASIL
Homo sapiens, Harmonizome dataset DISEASES Text-mining Gene-Disease Association Evidence Scores 2025

Set type: disease
Association: gene-disease associations from automated text-mining of biomedical literature
Measurement: association by text-mining

Genes (293):
NOTCH3, COL4A1, JAG1, EGF, COL4A2, RBPJ, HTRA1, NOTCH4, NOTCH2, SRRT, DLL4, DLL1, APP, ATP1A2, CTSA, APOE, JAG2, NOTCH1, CACNA1A, PSEN1, DLL3, TIMP3, MAML2, HEYL, PSEN2,
HEY1, PDGFRB, MTHFR, MAML1, MAML3, HEY2, VTN, LTBP1, KCNK18, SCN1A, CSF1R, TAGLN, TREX1, NEFL, AARS2, GLA, RNF213, CLU, TRIM47, HES5, TRIM65, SORL1, ITM2B, SMTN, NOTCH2NLC,
KRIT1, NOTCH2NLA, PDGFB, MAPT, TGFB1, ADAM17, VWF, GNLY, PITX2, NRIP2, FOXC1, PRRT2, TREM2, TSPAN2, ABCA7, PHACTR1, ACTA2, PMF1-BGLAP, ABCC6, MRPL38, NCSTN, ZFHX3, PDE4D, COLGALT1, PLAT,
FOXF2, CSNK1D, AGT, ARSA, EGFR, CCM2, GFAP, MFSD2A, MYH11, ADAM10, FAM124A, PRNP, TARDBP, ACE, FBN1, FURIN, C9orf72, PMF1, SNCA, WBP2, KCNJ2, TM2D3, TEX261, FBF1, CDH5,
PICALM, EDN1, HBEGF, NUMB, NUMBL, POFUT1, EFEMP1, EIF2B2, PLEKHG1, CNN1, CLDN5, ELN, NRARP, PDCD10, CHMP2B, BCHE, TEK, GRIP2, EFNB2, CST3, NOS3, MESP2, MBP, MYOCD, APH1A,
ZCCHC14, PSENEN, EPHB4, NINJ2, MMP9, COL3A1, KITLG, ACHE, PRKCH, MOG, APCS, PLP1, VCP, LAMA2, SLC25A44, ACVRL1, EOGT, ALB, ASTN2, MYH14, COL18A1, FN1, THSD1, PECAM1, FOXC2,
TYROBP, IL6, GFM1, POLG, POLR3A, CSPG4, ICAM1, LFNG, ADA2, OCLN, SLC1A3, APH1B, REN, ABCC9, FUS, RHOA, IL1B, AIF1, GALC, PRSS1, EIF2B4, GRN, THBD, SLC20A2, BDNF,
SUSD5, MAF, POGLUT1, CRP, SUGCT, SH3PXD2A, OLFML3, SPAST, ADGRL2, SMAD9, KDR, BACE1, GSN, ANK1, HBB, TJP1, TNF, SLC4A4, SLC1A2, ANGPT1, SOD1, DARS2, NBEAL1, EPHA1, SERPINC1,
SRF, KCNA5, BGN, SLC2A1, LRP1, GLMN, LAMB1, ANGPT2, ADM, SERPINE1, NOX5, CSF3, TRIM8, F2, GALNT11, ARHGEF35, SHH, IL34, PLD3, UFL1, PON1, CFLAR, BIN1, GJA4, DAB1,
ENG, FBXW7, FGA, AGER, HSPG2, RIN3, VCAM1, ALOX5AP, GAPDH, TGFBR2, NEURL1, GDF2, HIF1A, AKT1, MFAP5, SOX17, EIF2B1, FGF2, TMEM106B, PLG, RIPPLY2, CELSR1, MMEL1, BMPR2, SQSTM1,
EIF2B5, CASP3, CPQ, TRPV4, HTR1F, KCNA3, ZNF566, POSTN, KCNJ8, VCAN, JPH3, HES1, ZNF830, GXYLT1, ABCA1, HTT, DNER, SYNGAP1, MMP2, TGFBR1, CLEC14A, DLK1, CNNM2, RFNG, CHCHD10,
MFAP2, S100B, EYS, TMEM11, TTR, CD68, MTFR1, TIMP1, MPPED2, NES, HES6, HDAC9, SELP, ICA1L, EIF2B3, CALCA, HTR1B, HES3
